Organism: Homo sapiens
Source: ChEA3, ARCHS4 co-expression library
Content: the 300 genes whose expression follows the factor's most closely across public RNA-seq samples

Co-expressed genes (300):
FRMD6, CALU, CTHRC1, PARVA, GPX8, FSTL1, CDH11, PDGFRB, LOX, PCOLCE, SPARC, FN1, COL5A1, CALD1, CD248, DDR2, TPM4, MXRA8, FBN1, SERPINH1, EHD2, EFEMP2, COL6A1, CAV1, RCN3,
PRRX1, LAMC1, TGFBI, CLMP, ITGB1, MMP2, FKBP9, COL6A3, VASN, GNG12, KDELR3, LAMB1, VEGFC, COL6A2, EXT1, TIMP2, CKAP4, NID2, KIRREL1, COL1A2, COL1A1, CLIC4, SRPX, BMP1, LOXL1,
PCDH18, LIMA1, TRAM2, WNT5A, SH3PXD2A, DCN, NID1, COL12A1, LOXL2, COL3A1, TWIST2, MYO1B, ADGRA2, CAVIN1, MMP14, COL16A1, MRC2, CREB3L1, FAM114A1, GREM1, SYDE1, FKBP10, ACTN1, P4HA2, PLOD1,
ADAMTS2, MYOF, POSTN, PXDN, ALDH1L2, DLC1, CCN1, FBLN5, ARSJ, ANXA5, NT5E, EVC, TEAD1, TUBB6, ADAMTS1, MARVELD1, CAVIN3, SEPTIN11, COL5A2, ANTXR1, CCDC80, LAMB2, PALM2AKAP2, LGALS1, TGFB1I1,
NNMT, CCN4, C1R, KANK2, TAGLN, RCN1, EMILIN1, LTBP2, TWSG1, TWIST1, FERMT2, RRAS, IGFBP7, KDELR2, IKBIP, ANXA2, EVA1A, OSMR, MXRA5, PRRX2, EPS8, CD59, LTBP1, HDLBP, LAMA4,
CD109, GAS6, RAI14, PTPN14, PALLD, ITGA11, ADAM9, AMOTL2, BNC1, PTK7, SH3BP4, MRGPRF, SCARF2, ITGBL1, FOXD1, SHC1, CCN2, IL1R1, SEPTIN10, BGN, CRIM1, HEG1, CRTAP, CAPN2, C1S,
ECM1, EMP1, FOXC2, THBS2, WNT5B, MYO1C, CDH13, FOXL1, AMOTL1, RHOC, RECK, NDST1, COPZ2, ADAMTS12, CNOT12, FBLN2, SNX33, EDNRA, CYTH3, ITGAV, MPZL1, THBS1, RAB23, COL17A1, LRRC15,
GLT8D2, LPAR1, CYBRD1, COL4A2, DAB2, CAV2, DKK3, ISLR, ADAMTSL1, TBX18, GPC1, OSR1, SERPINB5, CYGB, GALNT5, NIBAN2, LAPTM4A, MXRA7, P3H3, IGFBP4, PXDC1, PAMR1, TFAP2A, LUM, SGCD,
ZNF469, SLC38A2, FZD6, ATP2B4, GJB3, IRS1, PLOD2, RAB11FIP5, PRSS23, CTSK, NFATC4, MFAP5, TAX1BP3, MICAL2, TPM2, PDLIM7, TNFRSF12A, FHL2, CHST3, MYLK, SSR3, ITGB5, IL6ST, COL4A1, DSTN,
ITPRIPL2, LRRC17, FGF5, FOXF1, CD151, ANGPTL2, TNC, PPIC, MFGE8, BNC2, COL7A1, KRT5, HTRA3, TEAD3, THY1, RAB34, LAMA2, GFPT2, IGFBP6, GBE1, PHLDA3, TIMP1, FNDC3B, PPFIBP1, TSPAN4,
S100A16, AEBP1, TMEM119, FKBP14, MYL9, ADAM33, AFAP1, SELENOM, TBX3, ABL1, SLC12A4, FOSL1, PLOD3, NBL1, BDKRB2, ITGA1, ARHGEF17, EXT2, SASH1, JCAD, MITF, ITGA3, LAMB3, SMTN, GPR176,
LAYN, RRBP1, INHBA, SEC61A1, TNFRSF11B, PERP, STARD13, LATS2, LMAN1, RARG, SEMA5A, SULF1, PTPRK, CHPF, TP63, STC2, SERINC2, FBLN1, PLXNA1, NTN4, VIM, LAMC2, PPIB, CEMIP, PKD2

Transcription factor: SNAI2 (snail family transcriptional repressor 2)
